# negative regulation of intestinal phytosterol absorption

Organism: Mus musculus
Source: Gene Ontology annotations
Aspect: biological process
Evidence codes: IEA electronic annotation; ISO sequence orthology

Any process that stops, prevents, or reduces the frequency, rate or extent of the directed movement of phytosterols into the blood by absorption from the small intestine.

Genes annotated directly (2):
- Abcg5 (ATP binding cassette subfamily G member 5): involved in, IEA; ISO
- Abcg8 (ATP binding cassette subfamily G member 8): involved in, ISO

Identifier: GO:0010949
Parent terms: is a negative regulation of intestinal lipid absorption
Regulates: negatively regulates intestinal phytosterol absorption
